Organism: Homo sapiens
Source: Harmonizome dataset GeneSigDB Published Gene Signatures
Set type: PubMedID
Association: gene-PubMedID associations by PubMedID of publication reporting gene signature
Measurement: association by data aggregation

Genes (8):
CEP164, BANK1, CNN3, CEACAM1, GRIA3, CSF1R, IRF8, IGF2R

Gene set: 18397756-TableS3a
Study: PMID:18397756
Link: http://genesigdb.org/genesigdb/signaturedetail.jsp?signatureId=18397756-TableS3a
